Gene list: nucleophagy
Species: Homo sapiens
Database: Harmonizome dataset GO Biological Process Annotations 2015
Description: A selective form of autophagy, by which damaged or non-essential parts of the nucleus, or even an entire nucleus is degraded. (Gene Ontology, GO_0044804)
Link: http://amigo.geneontology.org/amigo/term/GO:0044804
Set type: biological process

Genes (24):
GABARAP, ATG12, BECN1, GABARAPL2, ATG5, MAP1LC3B, MAP1LC3C, ATG4A, TRAPPC8, ATG2A, ATG3, ATG4B, WIPI1, MAP1LC3B2, GABARAPL1, ATG9A, WDR45, ATG4C, ATG2B, ATG7, ATG4D, WDR45B, WIPI2, MAP1LC3A
